heparan sulfate proteoglycan biosynthetic process
Danio rerio, FishEnrichr library Phenotype GeneRIF Predicted zscore

Set type: genes predicted for the term from their co-expression with genes already linked to it

Genes (86):
- pdgfra (platelet-derived growth factor receptor, alpha polypeptide)
- hes1 (hes family bHLH transcription factor 1)
- prickle1b (prickle homolog 1b)
- vrtn (vertebrae development associated)
- rac1a (Rac family small GTPase 1a)
- pes1 (pescadillo ribosomal biogenesis factor 1)
- gpc4 (glypican 4)
- boc (BOC cell adhesion associated, oncogene regulated)
- ror2 (receptor tyrosine kinase-like orphan receptor 2)
- snu13b (SNU13 homolog, small nuclear ribonucleoprotein b (U4/U6.U5))
- sae1 (SUMO1 activating enzyme subunit 1)
- jdp2b (Jun dimerization protein 2b)
- vangl2 (VANGL planar cell polarity protein 2)
- id1 (inhibitor of DNA binding 1, HLH protein)
- her7 (hairy and enhancer of split related-7)
- itga8 (integrin subunit alpha 8)
- eda (ectodysplasin A)
- rasl11b (RAS-like, family 11, member B)
- alcamb (activated leukocyte cell adhesion molecule b)
- ephb4b (eph receptor B4b)
- asb11 (ankyrin repeat and SOCS box containing 11)
- ism1 (isthmin 1)
- bmp4 (bone morphogenetic protein 4)
- bmp2b (bone morphogenetic protein 2b)
- elavl1a (ELAV like RNA binding protein 1a)
- dkc1 (dyskerin pseudouridine synthase 1)
- etv4 (ETS variant transcription factor 4)
- igf2b (insulin like growth factor 2b)
- fzd7b (frizzled class receptor 7b)
- rbmx (RNA binding motif protein X-linked)
- snai1a (snail family zinc finger 1a)
- lama5 (laminin subunit alpha 5)
- vox (ventral homeobox)
- hmcn2 (hemicentin 2)
- itgb1a (integrin subunit beta 1a)
- znf503 (zinc finger protein 503)
- slc43a1a (solute carrier family 43 member 1a)
- arf1 (ARF GTPase 1)
- itga5 (integrin subunit alpha 5)
- cdon (cell adhesion associated, oncogene regulated)
- cyp26a1 (cytochrome P450 family 26 subfamily A member 1)
- ccnd1 (cyclin D1)
- erbb2 (erb-b2 receptor tyrosine kinase 2)
- dlx3b (distal-less homeobox 3b)
- fzd7a (frizzled class receptor 7a)
- cers2b (ceramide synthase 2b)
- nog1 (noggin 1)
- krt8 (keratin 8)
- wls (Wnt ligand secretion mediator)
- ajuba (ajuba LIM protein)
- smarca4a (SWI/SNF related BAF chromatin remodeling complex subunit ATPase 4a)
- creb3l2 (cAMP responsive element binding protein 3 like 2)
- fgf3 (fibroblast growth factor 3)
- angptl2b (angiopoietin like 2b)
- sfrp1a (secreted frizzled-related protein 1a)
- mych (myelocytomatosis oncogene homolog)
- fbl (fibrillarin rRNA 2'-O-methyltransferase)
- plod1a (procollagen-lysine, 2-oxoglutarate 5-dioxygenase 1a)
- apela (apelin receptor early endogenous ligand)
- crabp2b (cellular retinoic acid binding protein 2, b)
- fzd2 (frizzled class receptor 2)
- efnb2b (ephrin B2b)
- her1 (hairy-related 1)
- net1 (neuroepithelial cell transforming 1)
- lamb1a (laminin subunit beta 1a)
- ackr3b (atypical chemokine receptor 3b)
- amotl2a (angiomotin like 2a)
- akap12b (A-kinase anchoring protein 12b)
- ybx1 (Y box binding protein 1)
- spry4 (sprouty homolog 4 (Drosophila))
- bms1 (BMS1 ribosome biogenesis factor)
- fgfr1a (fibroblast growth factor receptor 1a)
- csad (cysteine sulfinic acid decarboxylase)
- gata6 (GATA binding protein 6)
- gli2a (GLI family zinc finger 2a)
- smo (smoothened, frizzled class receptor)
- dvl2 (dishevelled segment polarity protein 2)
- panx1a (pannexin 1a)
- tbxta (T-box transcription factor Ta)
- mmp2 (matrix metallopeptidase 2)
- foxa3 (forkhead box A3)
- mmp14a (matrix metallopeptidase 14a (membrane-inserted))
- sparc (secreted protein, acidic, cysteine-rich (osteonectin))
- yap1 (Yes1 associated transcriptional regulator)
- stm (starmaker)
- gsc (goosecoid)
